Organism: Homo sapiens
Source: Human Phenotype Ontology gene annotations

Genes with this phenotype in their diseases (3):
- ITPR1 (inositol 1,4,5-trisphosphate receptor type 1): spinocerebellar ataxia type 29 (OMIM:117360, 1/1)
- PLEC (plectin): Plectin-related limb-girdle muscular dystrophy R17 (ORPHA:254361, occasional)
- SYNE1 (spectrin repeat containing nuclear envelope protein 1): Autosomal recessive myogenic arthrogryposis multiplex congenita (ORPHA:319332, very frequent)

Genes in whose patients this phenotype was looked for and not seen (1):
- NDC1 (NDC1 transmembrane nucleoporin): neurodevelopmental disorder with achalasia, polyneuropathy, and alacrima (OMIM:621328, 0/3)

Phenotype: Bilateral facial palsy
Two-sided or bilateral weakness of the muscles of facial expression and eye closure.
Identifier: HP:0430025
Synonyms: Bilateral facial muscle paralysis; Bilateral facial muscle weakness; Bilateral facial paralysis; Paralysis of both sides of the face; Weakness of both sides of the face
Parent terms: is a Facial palsy
